# hypertrophic cardiomyopathy 17

Organism: Homo sapiens
Source: GenCC gene-disease validity submissions

Genes (1):
- JPH2 (junctophilin 2): strong (autosomal dominant, Labcorp Genetics (formerly Invitae)) PMID:17509612 PMID:22389502; moderate (autosomal dominant, PanelApp Australia) PMID:17509612 PMID:23973696

Identifier: MONDO:0013474
